Transcription factor: ZNF629 (zinc finger protein 629)
Species: Homo sapiens
Database: ChEA3 tissue library, ovary
Content: genes co-expressed with the factor in samples of this tissue

Co-expressed genes (300):
WFIKKN2, RP11-174F8.1, SAPCD2P1, TUBB8B, CICP17, MEIS3, FYB1, RP11-973N13.2, TUBAP1, NUS1P3, RP11-307E17.11, CLRN1, CHCHD3P3, RNF4, GIMAP6, HNRNPA1P33, ARID3C, HNRNPA1P60, SOX9, MKRN2OS, TTC9B, NECTIN1, SCRT2, RP11-432M8.3, CHCHD2P2,
ARSLP1, ZBTB24, IGKV3D-31, CACNG3, RP11-476I15.6, RP11-383J24.2, RP11-1348G14.7, RP13-26D14.2, AIFM3, RP11-321E2.9, NAXE, RP11-274J2.1, LINGO1, PRKXP1, RP11-321E2.8, GOLGA6L11P, CFAP58, CROCCP4, AC005014.5, BOLA3P3, IGLVIVOR22-2, RPL29P24, PRKCG, CPNE2, HBM,
RBP2, RP11-8L18.3, PHF21B, AC009133.23, SP2, CTC-273B12.7, CILK1, CYP4F24P, HNRNPA1P39, RP11-646I6.3, GOLM2P1, DNAAF3, PDPK2P, KNCN, CIBAR1P1, CYLC2, MAP4K5, RP11-330M2.4, RP11-598O12.1, RP11-432M8.4, ELOVL6, RAB1A, WDR38, CTC-559E9.9, RP11-104G3.7,
EPHB3, RP11-321E2.2, GP5, MBTD1, ISLR2, SLC2A10, GSTT2, PMF1-BGLAP, RHBDF2, IGHV3OR15-7, WTIP, KCNK10, RP11-347H15.6, PRDM11, ATP6V0A2, TCF20, RND2, RHBDL2, RP11-64B16.2, RP11-15J10.8, SALL4P2, EFL1P1, INSM2, RP11-467J12.3, RPS27P26,
LCN12, RP11-511P7.4, HNRNPA1P7, POLM, PGBD5, SLC25A38P1, GPX6, ANO7, LDHBP1, ARL4AP2, METTL15, TPGS1, TFAP2D, RP11-876N24.1, RP13-580B18.2, RP11-565P22.6, CNTFR, CC2D1B, EDF1, AC130360.8, AC097374.2, TSSK6, HLA-G, SDHAF1, SNX25,
LRRC75B, RP11-432M8.9, IRX6, AURKC, ARHGEF1, TMCC2, DRD4, EMILIN3, H2AC15, PLIN5, RP11-428L21.2, RARRES2P4, CCDC22, UBP1, PATL2, SULT4A1, HUNK, RP11-139E19.2, TTC22, AC009299.5, SUSD1, LRRD1, CA7, RPL17P1, IGSF9B,
AMER1, SCRG1, GOLGA6L17P, UNC45B, TAOK2, CILP, FAM78A, CIPC, KRT8P37, AF146191.1, AARS2, HSPA1B, MYBBP1A, ACTL6B, RP11-191H23.1, IKBKGP1, PRSS46P, RP11-365H23.1, DEFA1, CHADL, COX5BP3, AC093724.2, PPP1R12C, PMS2P7, MTCO1P40,
RP4-796I17.5, CD244, MON1A, NEK8, RP11-214O14.1, SRRM3, SETD2, RTBDN, TLCD3B, EIF2B4, RPS18P1, DDX43, CCDC107, KCNH2, PNMA6B, BTN2A2, RP4-756H11.4, RNF166, TOM1, POU5F1P3, HNRNPA1P50, AC096582.8, GRAMD4P8, RP4-551E13.2, SIM2,
RABGAP1L, ZSCAN2, TET1, RANBP1, MEGF11, CHST8, ATP13A2, PILRB, H3P4, MTND2P28, PCDHGB2, TCF15, RBM43P1, CYP4F11, NOD1, MAPK11, CHST5, KRT83, SPATA20, ARMC2, DZIP1L, GABRB3, LA16C-60H5.7, SEZ6L, RP11-1023L17.2,
TEX2, SKI, ALDH16A1, PCDHA2, KCNJ11, PCDHA8, KB-1205A7.1, SAP130, EPHB6, RP11-112L18.1, TMEM108, SYT17, SPIRE1, CNNM3, IQCN, SEC61A2, RP11-700F16.2, E2F8, NINJ2, SCRT1, ATXN2, RP5-1057J7.1, OLFM1, SNCAIP, LZTR1,
NXPH3, SOWAHA, CCSER2, TPBGL, RPS26P13, ZNF17, AP1G2, WASH7P, RPL7P41, GRIK5, KCNH3, GUSBP3, ACY3, C10orf53, IGDCC3, SEPTIN3, DCUN1D2, EIF3LP2, CHRNB4, PPIAP25, PCDHGB8P, RP11-175B9.2, PALD1, CHRNB2, RP11-12A20.6,
HLA-DRB8, HRK, DSTNP2, ARMC5, RPL7AP11, SAMD11, LRCH3, TTC7B, TEPSIN, DUSP23, FAAP100, RP11-640B6.1, ZER1, WSCD1, SLC30A3, MARCHF6, TMEM198B, ANKS6, DMAP1, NPTXR, HS6ST3, KCNK3, DOCK8, ARL11, GAREM2
